# anterograde dendritic transport

Organism: Macaca mulatta
Source: Gene Ontology annotations
Aspect: biological process
Evidence codes: IEA electronic annotation

The directed movement of organelles or molecules along microtubules from the cell body toward the postsynapse in dendrites.

Genes annotated directly (1):
- RAB17 (RAB17, member RAS oncogene family): involved in, IEA

Further genes annotated to more specific terms (8):
KIF5B, KIF3B, KIFAP3, STAU2, STAU1, KIF5A, KIFC2, KIF5C

Identifier: GO:0098937
Parent terms: is a dendritic transport
Child terms with annotated genes: anterograde dendritic transport of messenger ribonucleoprotein complex (3); anterograde dendritic transport of neurotransmitter receptor complex (6)
